negative regulation of MAPK cascade
Drosophila melanogaster, Gene Ontology annotations

Any process that stops, prevents, or reduces the frequency, rate or extent of signal transduction mediated by the MAPKKK cascade.

Identifier: GO:0043409
Synonyms: down regulation of MAPK cascade; down regulation of MAPKKK cascade; down-regulation of MAPK cascade; down-regulation of MAPKKK cascade; downregulation of MAPK cascade; downregulation of MAPKKK cascade
Parent terms: is a regulation of MAPK cascade; is a negative regulation of intracellular signal transduction
Regulates: negatively regulates MAPK cascade
Child terms with annotated genes: negative regulation of stress-activated MAPK cascade (2); negative regulation of MAP kinase activity (1); negative regulation of JNK cascade (29); negative regulation of ERK1 and ERK2 cascade (23)
Aspect: biological process
Evidence codes: IBA biological aspect of ancestor; IDA direct assay; IMP mutant phenotype

Genes annotated directly (4):
- puc (puckered): involved in, IBA
- krz (kurtz): involved in, IMP PMID:20802461
- CG7378 (uncharacterized protein): involved in, IBA
- MKP-4 (MAPK Phosphatase 4): involved in, IDA PMID:18456458

Further genes annotated to more specific terms (50):
RhoGAP5A, peb, pont, Urm1, PTP-ER, CG17917, stck, poe, cpa, Pebp1, ATPsynD, Sac1, Strip, flw, Ufd4, aos, alph, CG10298, fmt, Cbl, Rala, Mnn1, Mkp3, Diap1, sty,
cpb, ics, CG7054, HUWE1, Ptp61F, JMJD6, ebi, Mnat9, Usp5, lncRNA:acal, Nil, SkpA, Cka, CG6180, raw, Ubc6, sl, park, Spred, PpV, tum, Rnf146, Kcmf1, PXo, S6kII
